MYOD1 MYOCYTE MM9
Mus musculus (genes given as human orthologs), ChEA3, ENCODE ChIP-seq library

Content: genes bound by the factor in one ENCODE ChIP-seq experiment

Putative targets (2789):
A4GALT, AACS, AAGAB, AAMDC, ABCA2, ABCB4, ABCB6, ABCC1, ABCC9, ABCG2, ABHD1, ABHD10, ABHD13, ABI1, ABLIM2, ABRACL, ABTB2, ACAD10, ACAD11, ACAP2, ACAT1, ACBD3, ACO1, ACO2, ACOT11,
ACOT12, ACOT7, ACSL1, ACSL3, ACSL4, ACSS3, ACTA1, ACTA2, ACTC1, ACTN3, ACTN4, ACTR3, ADAM15, ADAMTS1, ADAMTS17, ADAMTS6, ADAMTS7, ADAMTSL2, ADAMTSL3, ADAMTSL5, ADAP1, ADAP2, ADCY8, ADD1, ADGRE5,
ADGRG2, ADGRG3, ADGRL1, ADI1, ADIPOR1, ADO, ADORA2B, ADPGK, ADPRHL1, ADRB2, ADRM1, ADSL, ADSS2, AFAP1L1, AFDN, AFF1, AFF4, AFG1L, AFG3L1P, AFTPH, AGAP1, AGAP3, AGBL3, AGL, AGPAT5,
AGTRAP, AHI1, AHNAK, AHR, AHSA2P, AIF1L, AK3, AK5, AKAP10, AKAP13, AKAP9, AKIRIN1, AKNA, AKNAD1, AKT2, ALCAM, ALDH3B1, ALDH3B2, ALDH4A1, ALDOA, ALG3, ALG5, ALG6, ALMS1, ALPK3,
ALPL, AMDHD1, AMMECR1L, AMOTL2, AMPD2, AMZ2, ANAPC13, ANAPC2, ANAPC4, ANAPC5, ANGPT1, ANGPTL2, ANGPTL4, ANKEF1, ANKHD1, ANKLE2, ANKRD1, ANKRD2, ANKRD23, ANKRD28, ANKRD40, ANKRD44, ANKRD46, ANKRD50, ANKRD9,
ANO10, ANO6, ANTXR2, ANXA4, ANXA5, ANXA6, ANXA9, AP1AR, AP1G1, AP1M1, AP4S1, AP5B1, AP5M1, AP5S1, APBA1, APBB1, APBB2, APOBEC2, APPL1, AR, ARAP2, ARB2A, ARC, AREG, ARF3,
ARFGEF2, ARFIP1, ARGLU1, ARHGAP17, ARHGAP18, ARHGAP23, ARHGAP24, ARHGAP35, ARHGAP39, ARHGDIA, ARHGDIB, ARHGDIG, ARHGEF10L, ARHGEF2, ARHGEF28, ARHGEF37, ARHGEF4, ARHGEF9, ARID1B, ARID5A, ARL14EPL, ARL4A, ARL4C, ARL5A, ARL6IP5,
ARMC6, ARMC8, ARMCX1, ARMCX2, ARNT, ARRB2, ARRDC1, ARSB, ARSJ, ART1, ARV1, ARVCF, ASAH1, ASAP2, ASB10, ASB16, ASB2, ASB5, ASB7, ASCC2, ASCC3, ASCL5, ASF1B, ASIC4, ASPH,
ASS1, ASXL1, ASXL2, ATF1, ATF3, ATF4, ATF7IP, ATG13, ATG16L2, ATG3, ATG4C, ATG9B, ATL1, ATM, ATMIN, ATP10D, ATP11B, ATP13A3, ATP1A1, ATP1A2, ATP1B2, ATP23, ATP2A1, ATP2B1, ATP5MC2,
ATP6V0B, ATP6V0D1, ATP6V1A, ATP6V1C1, ATP6V1F, ATP6V1G2, ATP6V1H, ATP9B, ATPAF1, ATPAF2, ATXN1, ATXN2, ATXN7L3, AUH, AUP1, AURKA, AVL9, AVPI1, AVPR1A, AZI2, AZIN1, B3GALNT1, B3GALT4, B3GNT2, B3GNT9,
B4GALNT1, B4GALT7, BAALC, BACH1, BACH2, BAG2, BAIAP2, BAIAP2L1, BAZ2A, BCAP29, BCAR1, BCAR3, BCAT2, BCCIP, BCL2, BCL2L11, BCL2L13, BCL6, BCL6B, BCL7A, BCL7B, BCL7C, BECN1, BET1, BET1L,
BEX1, BGN, BHLHE41, BICD1, BICDL2, BIN1, BIN2, BIRC5, BLOC1S1, BMF, BMP2K, BMP8A, BMPR1A, BNIP3L, BOLA3, BPI, BRAF, BRAP, BRCA2, BRD1, BRD7, BRICD5, BRWD1, BST2, BTBD1,
BTBD10, BTBD17, BTBD19, BTBD8, BTG2, C1GALT1, C1GALT1C1, C1QTNF3, C2CD5, CAAP1, CAB39, CABLES2, CABP1, CACFD1, CACNA1S, CACNB1, CACNG1, CACUL1, CADM1, CALCOCO1, CALM1, CALM2, CALM3, CALML4, CALY,
CAMK2N2, CAMKV, CAMSAP1, CAP2, CAPN1, CAPN2, CAPN7, CAPNS1, CAPZA1, CAPZA2, CARHSP1, CARNS1, CASC3, CASKIN2, CASP2, CASP3, CASQ1, CASQ2, CAST, CASTOR2, CASZ1, CATSPER2, CAV3, CAVIN3, CBARP,
CBFB, CBLB, CBR3, CBX4, CBX7, CC2D1B, CCDC126, CCDC134, CCDC141, CCDC162P, CCDC166, CCDC25, CCDC50, CCDC6, CCDC88A, CCDC88C, CCDC9, CCDC92, CCN4, CCNC, CCND3, CCNG2, CCNI, CCNJ, CCNL1,
CCNL2, CCNO, CCNT2, CCPG1, CCSER2, CCT4, CCT7, CD164, CD2AP, CD47, CD55, CD81, CD82, CD9, CDC14A, CDC16, CDC25B, CDC34, CDC42EP1, CDC42EP3, CDC42SE1, CDC42SE2, CDC7, CDC73, CDH13,
CDH15, CDK11B, CDK13, CDK15, CDK2, CDK20, CDK2AP2, CDK5, CDK5R1, CDK5R2, CDK5RAP1, CDK7, CDK8, CDK9, CDKL2, CDKL5, CDPF1, CDSN, CEBPA, CEBPB, CELF1, CENPI, CENPU, CENPW, CEP350,
CEP63, CEP68, CEP70, CEP72, CERT1, CFAP20, CFAP52, CFAP58, CFL1, CGGBP1, CGNL1, CGREF1, CGRRF1, CHAC1, CHCHD1, CHCHD10, CHCHD3, CHD1L, CHD3, CHD9, CHFR, CHIC2, CHMP4B, CHN1, CHORDC1,
CHRD, CHRNA1, CHRNB1, CHRND, CHRNE, CHRNG, CHST11, CHST15, CHSY1, CHUK, CIAPIN1, CIB1, CIMAP1C, CIRBP, CITED2, CKAP2, CKM, CLCC1, CLCN3, CLCNKA, CLEC2D, CLIC1, CLIC4, CLN6, CLPSL2,
CLPTM1L, CLSTN3, CLTB, CLU, CLYBL, CMAS, CMBL, CMIP, CMPK1, CMPK2, CMTM7, CMTR2, CNIH3, CNNM4, CNST, CNTN5, COBL, COBLL1, COG7, COIL, COL12A1, COL16A1, COL5A3, COL7A1, COL8A1,
COLGALT1, COMMD5, COMMD6, COMMD7, COMP, COPG2, COPS6, COQ10B, COQ2, COQ4, COQ5, COQ8B, COQ9, CORO2B, CORO7, COX15, COX4I1, COX5A, COX6A2, COX7A2L, COX8BP, COXFA4, CPA1, CPAP, CPEB2,
CPEB3, CPED1, CPQ, CPSF6, CRADD, CRAT, CRBN, CREB3L1, CREBBP, CRELD2, CRIP2, CRTC1, CRTC3, CRYAB, CRYL1, CRYM, CSGALNACT2, CSRP1, CSTF1, CSTF2, CTBP1, CTDSP2, CTF1, CTH, CTHRC1,
CTIF, CTNNA1, CTNNB1, CTRB1, CTSD, CTSZ, CUEDC1, CUTC, CWC25, CXCR4, CXXC1, CXXC5, CYB5B, CYGB, CYP1B1, CYP46A1, CYSTM1, D2HGDH, DACT1, DACT3, DAG1, DAND5, DAP, DAZAP1, DBF4,
DBI, DBN1, DBNDD1, DBNDD2, DBP, DCAF1, DCAF13, DCAF5, DCAF6, DCLRE1A, DCLRE1C, DCP1B, DCPS, DDAH1, DDAH2, DDB1, DDHD1, DDI2, DDIT4, DDOST, DDR1, DDX42, DDX47, DDX59, DEAF1,
DEDD2, DEF6, DEGS1, DENND10, DENND1B, DENND2A, DENND2B, DENND3, DENND4B, DENND5A, DENND6A, DENR, DEPDC7, DEPTOR, DES, DFFB, DGAT1, DGAT2, DGKA, DHCR24, DHODH, DHRS7, DHX16, DHX30, DHX32,
DHX33, DIABLO, DIO1, DIP2B, DIRAS2, DIS3L, DISP2, DMAC2L, DMP1, DMPK, DMRT3, DMTF1, DMXL1, DNAAF1, DNAAF11, DNAAF5, DNAJA2, DNAJB1, DNAJB12, DNAJB14, DNAJB5, DNAJC1, DNAJC12, DNAJC14, DNAJC16,
DNAJC19, DNAJC5, DNAJC7, DNASE1L1, DNASE1L3, DNLZ, DNMBP, DNMT3A, DOCK6, DOCK8, DOCK9, DOK1, DOK7, DOP1A, DOP1B, DPCD, DPH5, DPH7, DPP3, DPP9, DPY19L3, DPYSL2, DRAP1, DRAXIN, DRC10,
DRC12, DRG2, DST, DSTYK, DTNA, DUOX2, DUOXA2, DUSP1, DUSP13B, DUSP22, DUSP23, DUSP28, DUSP3, DUSP5, DYNLL1, DYRK1B, DYRK2, DYRK3, DYSF, E2F1, E2F2, E2F3, E2F5, E2F8, EARS2,
ECE2, ECT2, EDEM2, EDF1, EEF1A1, EEF2K, EEPD1, EFNB2, EGLN1, EGLN3, EGR2, EHD1, EHD4, EHMT1, EHMT2, EID1, EIF1AX, EIF1B, EIF2B4, EIF2D, EIF3C, EIF3E, EIF3G, EIF3I, EIF4A2,
EIF4B, EIF4EBP1, EIF4G2, EIF5B, ELF1, ELL2, ELMO3, ELMOD2, ELOVL1, ELOVL5, ELOVL7, EMC8, EMC9, EML1, EMP1, ENAH, ENC1, ENDOD1, ENDOG, ENKUR, ENO3, ENPP4, ENTPD4, ENTR1, ENY2,
EPC2, EPG5, EPHB2, EPHB3, EPOR, ERBB3, ERCC1, ERCC3, ERCC4, ERF, ERI3, ERICH1, ERICH6, ERLIN2, ERLN, ERN1, ERO1A, ERP29, ESCO1, ESRRA, ESYT1, ETF1, ETFRF1, ETS1, ETV4,
ETV5, ETV6, EVI2A, EVI2B, EXOC3L1, EXOC4, EXOC5, EXOC6, EXOSC7, EXOSC8, EXT1, EYA3, EZR, F2, F3, F8A1, FA2H, FABP5, FADD, FADS3, FAF1, FAHD1, FAHD2A, FAM110A, FAM111A,
FAM114A1, FAM117B, FAM120C, FAM131C, FAM133B, FAM13A, FAM13B, FAM162A, FAM168A, FAM168B, FAM171A2, FAM171B, FAM193A, FAM193B, FAM20A, FAM20C, FAM220A, FAM221A, FAM222A, FAM3C, FAM50A, FAM53A, FANK1, FARP1, FARP2,
FARS2, FASN, FAU, FBL, FBLIM1, FBN1, FBXL14, FBXL15, FBXL22, FBXO17, FBXO21, FBXO22, FBXO28, FBXO45, FCHSD2, FDFT1, FDPS, FDX2, FEM1C, FGD4, FGF7, FGF9, FGFR3, FHIP1B, FHL1,
FHL3, FIGNL1, FILIP1, FITM1, FKBP2, FKBP3, FLOT1, FLRT3, FMN1, FMNL1, FMNL3, FN3K, FNDC3A, FNDC3B, FNDC5, FNTB, FOS, FOSL2, FOXF2, FOXJ3, FOXM1, FOXN1, FOXN2, FOXO3, FOXO6,
FOXRED2, FOXS1, FPGS, FRA10AC1, FRK, FRMD6, FRMPD1, FUBP3, FUNDC2, FUT1, FXR1, FYN, FYTTD1, FZD1, FZD3, FZD9, G0S2, G2E3, G3BP1, GAA, GAB2, GABPB1, GABPB2, GADD45A, GADD45B,
GADD45G, GADD45GIP1, GAK, GALE, GALK1, GALNS, GALNT11, GALNT18, GALNT2, GALNT6, GALR3, GAMT, GAR1, GARIN2, GARS1, GAS1, GAS2, GATA2, GATA3, GATC, GATM, GCA, GCN1, GCNT4, GDF11,
GDI1, GDPD1, GET1, GFI1, GFRA1, GGA2, GGACT, GGNBP2, GGT7, GHR, GHRL, GID4, GIGYF2, GINS1, GIT1, GJA4, GLB1, GLCCI1, GLIS3, GLRB, GLRX, GLRX3, GLT8D2, GLTP, GLUD1,
GM2A, GMPPB, GNAI1, GNAT2, GNB2, GNB5, GNE, GNG4, GNL3, GNPNAT1, GOLGA4, GOLGA5, GOLGA7, GOLPH3L, GOT1, GOT2, GPAM, GPATCH8, GPBP1, GPCPD1, GPD1L, GPHRB, GPR107, GPR146, GPR153,
GPR176, GPR180, GPR20, GPR37L1, GPRC5B, GPT2, GPX7, GRAMD1A, GRB2, GRHL1, GRHL3, GRIK5, GRIN1, GRK4, GSAP, GSDMD, GSN, GSPT1, GSS, GSTM1, GSTM5, GSTP1, GTF2E2, GTPBP2, GTPBP6,
GUSB, GYG1, GYS1, GZF1, H2AZ2, H3-3B, H4C14, H6PD, HABP4, HACD1, HAGH, HAP1, HAPLN4, HARBI1, HCFC2, HCN3, HDAC11, HEATR5A, HECTD1, HECTD3, HEPHL1, HERPUD2, HES6, HEXD, HEXIM1,
HEY1, HGFAC, HIBADH, HID1, HIF1A, HIGD1C, HINFP, HINT3, HIP1R, HIPK3, HIVEP2, HJV, HLF, HM13, HMBOX1, HMGA1, HMGB1, HMGCR, HMGN1, HMGN2, HMOX1, HNRNPDL, HNRNPH3, HNRNPL, HNRNPU,
HOXA3, HOXA7, HOXC10, HPS1, HRC, HRCT1, HS1BP3, HS3ST3A1, HS3ST3B1, HSD11B2, HSD17B10, HSDL1, HSF2, HSF4, HSP90AB1, HSPA12A, HSPA4L, HSPA8, HSPB1, HSPB2, HSPB3, HSPB7, HSPB8, HTR2B, HTRA1,
HTRA2, HYCC1, IBTK, ID1, IDH2, IDH3A, IDO1, IER5L, IFI27L1, IFITM3, IFNAR2, IFT22, IFT38, IGF1R, IGFBP6, IGFN1, IGSF11, IGSF3, IKZF1, IL13RA1, IL17B, IL21R, IL6, ILKAP, IMMT,
IMPDH1, INF2, ING3, INHA, INKA2, INPP5E, INPPL1, INSIG1, INSL6, INSR, INTS9, IP6K3, IPO13, IPO4, IPO9, IPPK, IQCB1, IQCC, IQSEC1, IRAK1BP1, IRAK2, IRAK3, IRF1, IRF2BP1, IRF2BPL,
IRF4, IRS1, ISCA1, ISCU, ISL1, IST1, ITGA4, ITGA7, ITGB1, ITGB6, ITM2B, ITPKC, ITPRID2, ITSN2, IVNS1ABP, JAK2, JAM2, JMJD1C, JMJD4, JMJD8, JOSD1, JPH1, JPH2, JSRP1, JTB,
KANK2, KANSL1L, KAT14, KAT2B, KAT6A, KAT8, KATNBL1, KBTBD12, KCNH1, KCNH2, KCNIP2, KCNJ11, KCNJ2, KCNK13, KCNK4, KCNN4, KCTD21, KCTD6, KCTD7, KDELR3, KDM1A, KDM1B, KDM2A, KDM4B, KDM6B,
KEAP1, KHNYN, KIF13B, KIF16B, KIF19, KIF1A, KIFC3, KIZ, KLF10, KLF11, KLF13, KLF16, KLF4, KLF9, KLHDC8A, KLHL20, KLHL21, KLHL27, KLHL31, KLHL40, KLHL41, KLHL8, KMT2B, KMT2C, KMT2E,
KPNA1, KPNA3, KPNB1, KRAS, KREMEN2, KRT80, KRT9, KRTAP1-3, KRTAP1-4, KRTAP1-5, KRTAP4-1, KRTAP4-7, KRTAP5-1, KRTAP9-3, KRTAP9-9, L2HGDH, LACTB2, LAMA2, LAMA5, LAMP1, LAMTOR1, LAMTOR2, LANCL1, LAP3, LARGE1,
LARP4B, LATS2, LAYN, LBH, LCA5L, LDAF1, LDB3, LDLRAD3, LDLRAD4, LEFTY1, LETM1, LFNG, LGALS1, LGALS12, LGALS4, LHFPL6, LIG4, LIMA1, LIMK1, LIMK2, LINS1, LIPT2, LIX1L, LLPH, LMAN2,
LMBR1L, LMBRD1, LMCD1, LMLN, LMO4, LMOD1, LMOD2, LMOD3, LMTK2, LNPEP, LNX2, LOX, LPCAT4, LPIN1, LPIN2, LPIN3, LRATD1, LRBA, LRIG2, LRP6, LRRC1, LRRC10B, LRRC17, LRRC20, LRRC26,
LRRC30, LRRC39, LRRC47, LRRC58, LRRC73, LRRC8B, LRRC8C, LRRFIP1, LRRFIP2, LRRN1, LSM14A, LSM2, LSP1, LTB4R2, LTBP2, LTBR, LTO1, LURAP1L, LYAR, LYNX1, LYRM4, LYRM9, LYSMD3, LZTS2, MACROD1,
MACROD2, MACROH2A1, MAEA, MAF, MAFA, MAFK, MAGI3, MALAT1, MAMDC2, MAMSTR, MAN1C1, MAN2B2, MANBA, MANF, MAP1LC3B, MAP1S, MAP2K3, MAP3K1, MAP3K10, MAP3K2, MAP3K4, MAP3K6, MAP3K9, MAP4, MAP4K5,
MAP6D1, MAP7D1, MAPK6, MAPK7, MAPK8, MAPRE1, MAPRE3, MARCHF2, MARCHF5, MARCHF7, MARCHF8, MARS2, MASTL, MATN2, MBD2, MBD3, MBLAC2, MBTPS1, MCAM, MCM2, MCOLN1, MCRIP1, MCRS1, MCTP1, MDC1,
MDM2, MECP2, MED17, MED21, MED27, MED9, MEDAG, MEF2A, MEF2C, MEGF10, MEGF8, MEIG1, MEOX1, MERTK, MET, METAP1, METTL14, METTL21A, METTL22, METTL9, MFNG, MFSD11, MFSD2A, MGAT4B, MICAL1,
MICAL2, MID1IP1, MIDN, MIEF1, MIGA2, MILR1, MINDY1, MINK1, MIOS, MIR1224, MIR148A, MIR190A, MIR191, MIR206, MIR210, MIR22, MIR22HG, MIR2861, MIR339, MIR3960, MIR425, MIR491, MIR574, MIR671, MIR760,
MIR761, MIR762, MIRLET7I, MITD1, MIX23, MKS1, MLH1, MLLT11, MLYCD, MMAA, MMD, MMP15, MMP28, MOB2, MOB3C, MOB4, MON2, MORC4, MORF4L1, MORN5, MOSPD1, MPC2, MPP4, MPRIP, MRC2,
MRGPRE, MRI1, MRO, MRPL1, MRPL15, MRPL30, MRPL34, MRPL38, MRPL42, MRPL44, MRPL45, MRPL48, MRPL52, MRPL9, MRPS16, MRPS17, MRPS18A, MRPS28, MRPS31, MRPS6, MS4A10, MS4A18, MSH6, MSLN, MSMO1,
MSS51, MSTO1, MT2A, MTARC2, MTERF4, MTF1, MTF2, MTFMT, MTFR1L, MTHFD2L, MTMR1, MTMR10, MTMR12, MTMR4, MTMR6, MTNR1A, MTUS1, MUS81, MUSK, MUSTN1, MYADM, MYADML2, MYBPC1, MYBPC2, MYBPH,
MYC, MYEF2, MYH10, MYH3, MYH7B, MYL11, MYL12B, MYL6B, MYL9, MYLK2, MYMK, MYO10, MYO6, MYO9A, MYOCD, MYOD1, MYOG, MYOM2, MYOM3, MYPN, MYSM1, N4BP2, NAA15, NAA16, NAA25,
NAA30, NAA40, NAA50, NAA60, NAB1, NAB2, NABP1, NACA, NAMPT, NANOS1, NAP1L3, NAPA, NAPB, NAPEPLD, NARF, NARS2, NAT9, NBAS, NBEAL2, NBN, NCAM1, NCBP2, NCDN, NCEH1, NCKAP1,
NCOA1, NCOA5, NDFIP1, NDFIP2, NDRG1, NDST1, NDST4, NDUFA8, NDUFAB1, NDUFAF3, NDUFB6, NDUFS5, NDUFV2, NEAT1, NECTIN2, NEDD4L, NEK7, NEMP1, NEMP2, NES, NEXN, NFAT5, NFATC2, NFIL3, NFKB1,
NFKBIL1, NFX1, NFYC, NGLY1, NHERF1, NHLRC1, NHLRC2, NHLRC4, NIBAN2, NID2, NINJ1, NIPSNAP2, NIT1, NKAIN1, NKAIN2, NKIRAS1, NLK, NLN, NME1, NMRK2, NMT2, NNT, NOB1, NOD1, NOD2,
NOL3, NOL4, NOL7, NOL9, NOMO1, NOP14, NOTCH1, NOTCH2, NPAT, NPEPL1, NPEPPS, NPTX1, NPTXR, NR1I4, NR2C1, NR2F6, NR4A2, NRBF2, NRBP1, NRCAM, NRM, NRON, NRP2, NRTN, NSFL1C,
NSG2, NSMAF, NSMCE1, NSMCE4A, NSUN4, NTAN1, NTAQ1, NTN1, NTN4, NUDCD1, NUDT15, NUDT16, NUDT18, NUDT19, NUDT3, NUDT4, NUDT8, NUDT9, NUMBL, NUP210, NUP54, NUP85, NUPR1, NUPR2, NUTF2,
NWD1, NXN, OBI1, OBSL1, OCEL1, ODAD4, ODC1, OGFOD3, OGN, OLA1, OMP, OPTC, OPTN, ORAI1, ORC5, OSBPL2, OSBPL3, OSBPL8, OSBPL9, OSGIN2, OST4, OSTM1, OTOA, OTOS, OTUD1,
OTUD3, OTUD4, OXR1, OXSM, OXSR1, P2RX4, P2RX5, P2RX6, P2RY2, P3H4, PABPN1, PABPN1L, PACRG, PACSIN2, PADI4, PAG1, PAICS, PAK2, PAK3, PALD1, PALM, PANK2, PAQR7, PARD3, PARD6B,
PARM1, PARP16, PARP4, PARP8, PATJ, PATL1, PAXIP1, PBRM1, PBX3, PBX4, PBXIP1, PCBD2, PCBP4, PCDH7, PCIF1, PCLO, PCMT1, PCMTD1, PCOLCE, PCYOX1, PCYOX1L, PDE1A, PDE1C, PDE3B, PDE7A,
PDE8A, PDGFA, PDGFB, PDGFC, PDIA3, PDIA5, PDK3, PDK4, PDLIM2, PDLIM3, PDLIM4, PDLIM5, PDP1, PDPN, PDZRN3, PEDS1, PEF1, PEG13, PELI2, PEPD, PER3, PET117, PEX14, PFDN2, PFKP,
PGAM2, PGAM5, PGLS, PGM2L1, PGPEP1L, PGRMC2, PGS1, PHACTR4, PHF1, PHF12, PHF20, PHF5A, PHKA1, PHLDA1, PHLDB3, PHOSPHO1, PHYHD1, PIAS1, PIAS2, PIAS3, PICALM, PICK1, PIEZO1, PIGM, PIGQ,
PIGT, PIGZ, PIH1D2, PIK3CB, PIK3R1, PIKFYVE, PIM1, PIM3, PINK1, PINLYP, PIP4K2A, PIP4K2C, PIP4P1, PISD, PITHD1, PITPNB, PITPNM1, PITX3, PKD1, PKDCC, PKIA, PKM, PKN1, PKN2, PKNOX1,
PKNOX2, PKP2, PKP4, PLA2G15, PLA2G2E, PLA2G4B, PLA2R1, PLAG1, PLAGL2, PLCD1, PLCL1, PLCL2, PLCXD2, PLD1, PLD2, PLD6, PLEKHA1, PLEKHA2, PLEKHA3, PLEKHB1, PLEKHB2, PLEKHF2, PLEKHH2, PLIN2, PLIN4,
PLIN5, PLPP7, PLXNA2, PLXNA3, PLXNB1, PLXNB3, PMP22, PMPCA, PNMA8B, PNPLA8, PNRC2, PODXL, POFUT1, POLD4, POLG, POLG2, POLI, POLL, POLM, POLR1D, POLR1H, POLR1HASP, POLR2L, POLR3G, PON2,
POP4, POPDC2, POU4F1, PPARD, PPARGC1A, PPAT, PPFIA4, PPFIBP1, PPIB, PPIF, PPIL4, PPM1A, PPM1F, PPP1R12B, PPP1R13B, PPP1R14B, PPP1R14D, PPP1R18, PPP1R9B, PPP2CB, PPP2R3A, PPP2R3C, PPP2R5B, PPP3CA, PPP3CC,
PPP3R1, PPP4R2, PPP4R3A, PPP6R1, PRC1, PRCP, PRDM1, PRDX3, PRELID3A, PREP, PRICKLE1, PRIMPOL, PRKAA2, PRKAB2, PRKACA, PRKAG3, PRKAR1A, PRKAR2B, PRKCB, PRKCD, PRKDC, PRKN, PRMT1, PRMT3, PRMT6,
PROB1, PRODH, PROSER1, PRPF19, PRPF39, PRPF40B, PRPF8, PRPSAP1, PRR5, PRRC1, PRRT4, PRSS23, PRSS33, PSAT1, PSEN2, PSIP1, PSMD11, PSMD3, PSMD4, PSMD6, PSMG4, PSPN, PSTPIP1, PSTPIP2, PTBP1,
PTEN, PTGDS, PTGFRN, PTGIR, PTGR2, PTGR3, PTK2, PTK7, PTN, PTOV1, PTP4A2, PTPA, PTPN21, PTPN23, PTPN3, PTPN4, PTPN6, PTS, PTTG1IP, PUM1, PUM2, PURA, PURB, PVALB, PXDN,
PXK, PXN, PYCARD, PYCR1, PYCR3, PYGM, QPCT, QPCTL, R3HDM1, RAB10, RAB11A, RAB11FIP1, RAB11FIP5, RAB22A, RAB2B, RAB31, RAB3D, RAB3IP, RAB44, RAB5B, RAB6A, RABGEF1, RABGGTA, RABGGTB, RAC3,
RAD50, RAD51AP1, RAI1, RALB, RANBP1, RANBP2, RANBP6, RAP2B, RAPGEF3, RAPH1, RAPSN, RASGEF1A, RASGEF1B, RASSF3, RASSF7, RB1, RB1CC1, RBM20, RBM24, RBM34, RBM38, RBM39, RBM45, RBM4B, RBM6,
RCAN1, RCAN3, RCC2, RCCD1, RCN2, RDH10, REEP2, RELA, REM1, REPIN1, REV1, REXO2, RFC4, RFFL, RFK, RFX7, RFXAP, RGMA, RGS14, RGS2, RHBDD1, RHEB, RHNO1, RHOBTB1, RHOBTB2,
RHOD, RHOJ, RHOU, RIC8B, RIMBP3, RIN1, RING1, RIOK2, RIOK3, RIPOR1, RIPOR2, RMI2, RMND1, RMRP, RND2, RNF11, RNF121, RNF13, RNF138, RNF139, RNF14, RNF141, RNF185, RNF187, RNF19A,
RNF214, RNF216, RNF217, RNF6, RNF7, RNF8, RNPEP, RNPS1, RNU11, RO60, ROCK2, ROGDI, RP9, RPA1, RPE, RPL14, RPL35, RPL36, RPRD2, RPS10, RPS18, RPS19, RPS20, RPS6KA2, RPS6KB1,
RPS6KB2, RPUSD2, RPUSD4, RRAGC, RRAGD, RRP15, RSAD2, RSF1, RTCA, RTKN, RUFY1, RUFY2, RUNDC3A, RUNX1, RXRG, RXYLT1, RYR1, RYR3, S100A2, SAMD4A, SAMD8, SAR1B, SART3, SBK2, SBNO1,
SC5D, SCAF8, SCAMP2, SCARB2, SCCPDH, SCG5, SCGB1C1, SCIMP, SCN1B, SCN5A, SCRIB, SCRN1, SCRT1, SCT, SCX, SCYL3, SDC4, SDE2, SDF2L1, SEC14L1, SEC14L2, SEC16B, SEC24A, SEC24D, SEC31A,
SEC61A2, SEH1L, SELENON, SEMA3C, SEMA3D, SEMA4C, SEMA4D, SEMA6A, SEMA6B, SEMA6D, SENP7, SEPSECS, SEPTIN7, SERBP1, SERF1A, SERINC2, SERPINA6, SERPINB9, SERPINE1, SERPINF1, SERTAD4, SESTD1, SETD1A, SF1, SF3A3,
SFR1, SFSWAP, SFT2D2, SGCB, SGPP1, SGSM2, SGSM3, SH2B1, SH2B3, SH2D3C, SH2D4A, SH3BGR, SH3BGRL3, SH3BP2, SH3BP5, SH3GL1, SH3GLB1, SH3GLB2, SHISA2, SHISA4, SHISA5, SHPRH, SIAH2, SIGLEC15, SIK1,
SIKE1, SIL1, SIRAL1, SKIL, SKOR1, SLC12A2, SLC12A6, SLC12A7, SLC16A12, SLC17A4, SLC17A5, SLC1A5, SLC22A23, SLC23A2, SLC25A10, SLC25A16, SLC25A24, SLC25A28, SLC25A32, SLC25A33, SLC25A34, SLC25A39, SLC25A40, SLC27A3, SLC29A1,
SLC2A4, SLC2A6, SLC30A1, SLC30A5, SLC30A9, SLC31A2, SLC35A2, SLC35A5, SLC35B4, SLC35D1, SLC35D4, SLC35E2A, SLC35G1, SLC37A2, SLC37A3, SLC38A12, SLC38A2, SLC38A9, SLC39A10, SLC39A13, SLC44A1, SLC48A1, SLC4A2, SLC4A3, SLC5A3,
SLC68A1, SLC7A1, SLC7A11, SLC9A7, SLC9A9, SLCO3A1, SLF2, SLTM, SMAD1, SMAP1, SMAP2, SMARCC1, SMARCD3, SMG5, SMG6, SMG9, SMIM11, SMIM13, SMIM14, SMIM5, SMIM7, SMOC2, SMYD1, SMYD4, SNAI1,
SNAI2, SNAI3, SNAP47, SNAPC3, SNAPIN, SNHG5, SNHG6, SNIP1, SNN, SNORA2B, SNORA31, SNORA44, SNORD45C, SNORD55, SNORD83B, SNRNP40, SNRPA, SNRPD2, SNTA1, SNTB1, SNX1, SNX10, SNX12, SNX24, SNX3,
SNX30, SNX5, SNX8, SOAT1, SOBP, SOCS1, SOCS6, SOD1, SORT1, SOX11, SOX9, SP2, SPAG5, SPAG9, SPARC, SPART, SPAST, SPATA1, SPATA32, SPATA6, SPEN, SPG11, SPG21, SPIN1, SPINK4,
SPNS2, SPOP, SPP1, SPRY2, SPRY4, SPRYD4, SPRYD7, SPSB2, SPTAN1, SPTY2D1, SQSTM1, SREBF2, SRL, SRP9, SRPK1, SRPK3, SRR, SRRM2, SRSF2, SRSF4, SRSF6, SRSF9, SRXN1, SSBP1, SSBP2,
SSBP3, SSBP4, SSC5D, SSH1, SSH2, SSNA1, SSPN, SSX2IP, ST3GAL1, ST6GALNAC4, ST7L, STAC3, STARD13, STARD3NL, STARD5, STAT1, STAU1, STC2, STIM2, STK17B, STK25, STK32C, STMN4, STOML2, STON1,
STON2, STRN, STRN3, STUB1, STX11, STX12, STX2, STX4, STX7, STX8, STXBP5, STYX, STYXL2, SUGP2, SULF1, SULT2B1, SUN1, SUN2, SUOX, SURF6, SUSD3, SYDE2, SYNC, SYNE3, SYNGR1,
SYNGR2, SYNJ2, SYNPO, SYNPO2L, SYNRG, SYPL1, SYTL1, TAB1, TAC4, TACC1, TACC3, TADA3, TAF15, TAF3, TAF4, TAF5L, TAF6L, TAFAZZIN, TALDO1, TAMM41, TANC1, TANGO2, TARBP2, TARS3, TAS1R1,
TBC1D1, TBC1D10B, TBC1D20, TBC1D7, TBC1D8, TBK1, TBL1XR1, TBL2, TBX15, TCEAL7, TCF12, TCF25, TCN2, TEC, TEF, TELO2, TEN1, TENM4, TENT4B, TENT5C, TEPSIN, TET3, TFAP4, TFB1M, TFB2M,
TFEB, TFG, TFRC, TGFBR2, TGFBRAP1, THAP1, THAP11, THAP4, THNSL1, THOP1, THPO, THRAP3, THSD7A, TIAM1, TIGD2, TIGD3, TIMP2, TIPARP, TJAP1, TLCD1, TLE2, TLE4, TLE5, TLK1, TM2D3,
TMBIM4, TMC6, TMC8, TMCC1, TMCC2, TMCC3, TMCO6, TMED4, TMED9, TMEM106B, TMEM109, TMEM116, TMEM117, TMEM119, TMEM120B, TMEM123, TMEM126A, TMEM126B, TMEM129, TMEM132A, TMEM135, TMEM147, TMEM150A, TMEM164, TMEM165,
TMEM167A, TMEM168, TMEM170A, TMEM170B, TMEM175, TMEM182, TMEM191C, TMEM200A, TMEM221, TMEM234, TMEM37, TMEM38B, TMEM39B, TMEM42, TMEM80, TMEM87B, TMEM9, TMEM9B, TMOD1, TMOD3, TMPPE, TMTC4, TMUB1, TMX4, TNC,
TNFRSF11B, TNFRSF1A, TNFSF15, TNIK, TNIP1, TNIP2, TNK2, TNNC1, TNNC2, TNNI1, TNNI2, TNNT1, TNNT2, TNNT3, TNPO1, TNS2, TOB2, TOMM20, TONSL, TOP2B, TOP3B, TOR1AIP1, TOR1AIP2, TOR2A, TOR3A,
TOX4, TPCN1, TPD52L1, TPH2, TPI1, TPM1, TPM2, TPM3, TPM4, TPMT, TPPP3, TPST2, TPT1, TRABD, TRAFD1, TRAM1, TRAPPC11, TRAPPC2L, TRAPPC3, TRHDE, TRIAP1, TRIB1, TRIM16, TRIM2, TRIM25,
TRIM27, TRIM28, TRIM33, TRIM37, TRIM39, TRIM41, TRIM44, TRIM47, TRIM54, TRIM55, TRIM62, TRIM63, TRIM72, TRIO, TRIP12, TRIQK, TRIT1, TRMT2A, TRMT44, TRMT61B, TRPC2, TRPM4, TRPV3, TRUB1, TSC22D4,
TSLIG3A, TSN, TSPAN12, TSPAN17, TSPAN18, TSPAN3, TSPAN32, TSPAN33, TSPAN4, TSPAN5, TSPYL4, TSR1, TTC12, TTC13, TTC32, TTC7A, TTC7B, TTC9, TTF1, TTK, TTLL5, TTLL7, TTN, TTPAL, TTYH2,
TUBA1B, TUBA1C, TUBA4A, TUBA8, TUBB2B, TUBB4B, TUBB6, TUBD1, TULP4, TUSC1, TUT7, TWF1, TWSG1, TXLNA, TXLNB, TXN2, TXNDC11, TXNDC12, TXNDC15, TXNDC5, TXNDC9, TXNRD1, TYSND1, UACA, UAP1L1,
UBA6, UBAP2, UBC, UBE2D1, UBE2D3, UBE2E2, UBE2E3, UBE2F, UBE2G1, UBE2G2, UBE2J1, UBE2J2, UBE2V1, UBE2Z, UBE3A, UBE3D, UBFD1, UBIAD1, UBL3, UBQLN1, UBQLN4, UBTD1, UBTD2, UCHL5, UCP2,
UFM1, UGGT1, UGP2, UHMK1, UNC119, UNC45B, UPF1, UPP1, UQCRFS1, UROD, UROS, USB1, USF1, USF2, USO1, USP10, USP12, USP15, USP20, USP21, USP28, USP31, USP4, USP43, USP53,
UTP23, UTS2R, VAC14, VAMP1, VAMP4, VANGL2, VAPA, VARS1, VAV2, VBP1, VCPIP1, VCPKMT, VEZF1, VGLL3, VKORC1, VMA21, VPS13C, VPS18, VPS26C, VPS33A, VPS36, VPS37A, VPS37C, VPS45, VPS51,
VPS52, VPS9D1, VSIG10, VWA1, VWA2, VWA8, VWC2, WAPL, WASF1, WBP2, WBP4, WDFY3, WDR12, WDR13, WDR18, WDR26, WDR41, WDR43, WDR47, WDR53, WDR7, WDR76, WDSUB1, WDTC1, WFDC1,
WFS1, WHRN, WIPI1, WIZ, WNT10A, WNT9A, WRNIP1, WTAP, WWC2, WWOX, WWP1, WWP2, WWTR1, XBP1, XIRP1, XKR6, XPA, XPNPEP1, XPNPEP2, XPNPEP3, XPO6, XRCC1, YAF2, YBX3, YIF1B,
YME1L1, YPEL2, YPEL3, YPEL4, YPEL5, YRDC, YTHDF1, YTHDF2, YTHDF3, YWHAB, YWHAE, YWHAH, ZBED4, ZBP1, ZBTB1, ZBTB12, ZBTB18, ZBTB2, ZBTB25, ZBTB48, ZBTB49, ZBTB9, ZC3H12A, ZC3H12C, ZC3H14,
ZC3H3, ZC3H6, ZC3H7A, ZC3HAV1L, ZCCHC17, ZCCHC24, ZCCHC4, ZDHHC1, ZDHHC15, ZDHHC21, ZDHHC3, ZDHHC8, ZFAND4, ZFAND5, ZFAT, ZFHX2, ZFP28, ZFP3, ZFP36, ZFYVE27, ZHX1, ZHX3, ZMAT3, ZMYM2, ZMYM4,
ZMYND10, ZNF106, ZNF148, ZNF276, ZNF292, ZNF483, ZNFX1, ZNG1A, ZNHIT2, ZNHIT6, ZNRF2, ZNRF3, ZRANB3, ZZZ3
